Organism: Mus musculus
Source: miEAA, miRTarBase mature

microRNAs (1):
mmu-miR-30e-5p

microRNA set: Zdhhc21
